Organism: Homo sapiens
Source: ChEA3 tissue library, endocrine glands
Content: genes co-expressed with the factor in samples of this tissue

Co-expressed genes (300):
CHTOP, H1-10, PPP3CC, BEND3P1, RNF185, ZNF316, NME2, ADAM20P1, THSD1, ZNF256, EAF1, RP11-309L24.4, RRN3, IMPA1, YTHDF3, SELENON, YAP1, SPOPL, CTDNEP1, PCBP2P1, ARL8B, ZNF267, MOB1A, TPTE2, C21orf91,
RSL24D1, C3orf38, ULK4P3, LGALS8, ADAM21, RELT, GPN1, HSPA14, MAFA, ST6GALNAC6, MEX3C, CSNK1A1, GJA9, M6PR, ZNF155, FSIP1, C6orf47, GPR137B, GPR79P, IQUB, MBLAC1, OBI1, ZNF787, TET3, KCTD11,
RAB28P5, HEXB, RP11-15H20.8, OR7E38P, CDC14A, CERS2, FAM91A1, C16orf46, STX6, GRPEL2, CAVIN1, RP11-274B21.2, GFER, ZNF649, RNF114, MMGT1, SPTLC1P1, CDK2, MMP25, CTD-2116N17.1, FAM53C, SPDYE6, ABHD16A, FAM91A3P, CSNK1G1,
GPBP1L1, EFL1, RP11-106M3.2, ACBD3, ZNF300, PDPK2P, DRICH1, UHRF2, MOB2, CTTNBP2NL, DONSON, RP11-146B14.1, ST7, AKIRIN2, CRISPLD1, PPT1, FGF14, STARD5, EIF2B2, AC004951.5, SMPDL3B, API5, NUDT14, ZNF410, IDS,
PLEKHF2, CBR3, ULK4P2, DIPK1B, RP11-145E5.5, BEND3P3, INHCAP, MAPRE1, FKBP4, SPNS1, NBPF15, DCTN5, RP11-453E17.3, SLC35A2, DOHH, SMURF1, BDNF, UBE2E1, RP11-295P9.13, ERF, RPS10, NAB1, ZDHHC20, ZNF140, AMMECR1L,
TMEM183A, AC241585.1, HNRNPK, SEPTIN7P6, CSPG4, PLEKHO1, ZNF473, PIK3R6, BUD13, SF3A2, PDPK1, JAG2, CSPG4P11, PLA2G15, THBS3, ATE1OSP, B3GNT2, CALHM6, SSPN, TBC1D22B, MFSD1, LAMP2, UBALD2, LAMP1, PEA15,
RNF32, RP11-384K6.6, DDX20, AFTPH, ZBTB2, RP1-302G2.5, ATP6V0E1, ZRANB2, ALX3, IGHE, EDC4, RP11-723O4.3, ARL13B, ELL, RAD23B, CLCF1, CAPN5, GBA1, MAD2L2, PNRC2, CD99P1, PRNP, ZHX2, VEZF1, C5orf67,
ARK2N, DRC2, PPP1R9B, RP11-611O2.3, CDK3, GARIN4, MFAP3, ATP6V1B2, CMTM2, TRMT61A, BDKRB2, ZSWIM8, MGAM, ACOT6, RP11-458D21.5, NUPR2, MXD1, VMA12, MYBPH, CFAP20, CASP8AP2, IGKJ2, DERL1, PPP1R2, RIOX1,
ZNF322, PSPC1, BTBD1, VXN, VPS11, ZFTA, CD164, AC005779.2, STAM, RP11-214K3.25, ZNF512, CREB1, SLC25A52, SLC30A5, C5orf34, OS9, TMEM222, CASP3, C20orf204, NENF, ACSM4, ULK4P1, HMGN4, TMEM50A, TRIM60P18,
RP11-885B4.2, WRN, SEC22B, ERVK3-1, EIF2AK3, PPP2R2D, RP11-213G2.1, IGKJ1, RP11-81A22.5, NEURL4, RBM27, AF011889.5, BATF3, CDC37, ADIRF, PNP, ITGBL1, RBM24, RP11-262H14.11, ODF2, BET1L, TTC4, SLC43A1, BCL7C, ZFYVE1,
DUXAP9, ZBTB32, HAPSTR1, CCNT2, CSPG4P10, RP11-248C1.3, KLRA1P, EIF4H, MAL2, ODC1, CR392000.1, CHMP6, RPL23AP1, STRIP1, HDX, CTD-2666L21.1, KYAT1, PPP1R15A, GUCY2C, SOX30, AGO2, SUV39H1, RP11-419C5.2, TAOK1, ZFAT,
RBM19, RP11-508N22.9, AC011043.1, KMT5A, ZMYM4, RSU1P3, BX004987.1, KPNA4, MARCHF7, ETF1, GPR55, RP11-15B24.5, RP11-15B24.3, ZNF441, RLF, KIAA0040, LCORL, BRAP, ALKBH1, CSGALNACT2, PPIC, ZNF22, ZBTB26, PDXDC1, RP11-403P17.5

Transcription factor: MAX (MYC associated transcriptional regulator X)
